Organism: Rattus norvegicus
Source: Gene Ontology annotations
Aspect: molecular function
Evidence codes: IDA direct assay; IEA electronic annotation; IPI physical interaction; ISO sequence orthology

Genes annotated directly (7):
- Shank1: enables, IPI with Shank1 PMID:15496675
- Rela (RELA proto-oncogene, NF-kB subunit): enables, ISO
- Hif1an (hypoxia inducible factor 1 subunit alpha inhibitor): enables, IEA; ISO
- Oaz3 (ornithine decarboxylase antizyme 3): enables, IDA PMID:21712390
- Kif21a (kinesin family member 21A): enables, IEA; ISO
- Terf1: enables, ISO
- Cnot12 (CCR4-NOT transcription complex subunit 12): enables, IEA; ISO

GO term: ankyrin repeat binding
Binding to an ankyrin repeat of a protein. Ankyrin repeats are tandemly repeated modules of about 33 amino acids; each repeat folds into a helix-loop-helix structure with a beta-hairpin/loop region projecting out from the helices at a 90-degree angle, and repeats stack to form an L-shaped structure.
Identifier: GO:0071532
Synonyms: ANK repeat binding
Parent terms: is a protein domain specific binding
